postaxial acrofacial dysostosis
Mus musculus, Alliance of Genome Resources disease annotations

A syndrome characterized by severe micrognathia, cleft lip and/or palate, hypoplasia or aplasia of the postaxial elements of the limbs, coloboma of the eyelids, cup-shaped ears, and supernumerary nipples that has material basis in homozygous or compound heterozygous mutation in DHODH on 16q22.2.

Identifier: DOID:0111259
Synonyms: acrofacial dysostosis, Genee-Wiedmann type; DHODH-RELATED CONDITION; Genee-Wiedemann acrofacial dysostosis; Genee-Wiedemann syndrome; mandibulfacial dysostosis with postaxial limb anomalies; Miller syndrome
Parent terms: is a autosomal recessive disease; is a syndrome; is a Micrognathism; is a Congenital Limb Deformities; is a Multiple Abnormalities; is a Mandibulofacial Dysostosis
Evidence codes: IEA electronic annotation

Associated genes (1):
- Dhodh (dihydroorotate dehydrogenase): implicated via orthology, IEA based on DHODH (Hsa)
